microRNA set: D3 vitamins binding (GO:1902271)
Species: Homo sapiens
Database: miEAA, GO Annotations indirect mature

microRNAs (1):
hsa-let-7a-5p
